# PCGF2 (polycomb group ring finger 2)

Organism: Homo sapiens
Source: ChEA3 tissue library, circulatory
Content: genes co-expressed with the factor in samples of this tissue

Co-expressed genes (300):
CNOT3, PRR14, ZMIZ2, CSNK1D, GGA3, MEN1, ZDHHC8, MED15, LRCH4, ENTREP3, TBKBP1, MED25, FIZ1, ATN1, PXN, PRR12, RAB11B, TEPSIN, BAHD1, NDOR1, HDAC10, CCDC97, MINK1, MYPOP, SETD1A,
USP21, CHERP, CC2D1A, ZNF865, KAT2A, ATP6AP1, CAMTA2, SGSH, SAMD10, MBD6, WIZ, CASKIN2, MAP2K7, SLC25A35, TMEM259, CEL, COASY, CTDNEP1, ZNF628, HDAC7, TMEM94, NAA60, RNF208, SPHK2, TGFB1,
RP11-274B21.3, ZBTB45, ARHGAP23, ZNF580, RNF44, CLDN15, ATXN2L, CTXN1, ZNF512B, GSK3A, GNB3, EPN1, CLCN7, VPS9D1, SYMPK, SH2B1, RFX1, ENG, SPPL2B, CRTC2, SCAF1, SCAMP4, KMT2B, DNAJC4, FBRSL1,
RAI1, GDPD3, SLC9A1, DUSP8P5, FOXP4, PRCC, RAPGEFL1, ZNF444, SF3A2, TBC1D13, SH3GL1, MARK4, DCAF15, LRFN3, MBOAT7, PAK4, ZNF524, GRN, NPRL3, ANAPC2, RP11-274B21.4, UBALD1, CSK, NHSL3, SHKBP1,
RAB5C, HOXA4, ZSWIM9, ZNF575, ZGLP1, NECTIN2, WBP2, SP2, XRCC1, CLPTM1, C20orf96, PNPLA2, ULK1, SUFU, ARMC7, RELA, MOSPD3, HSF1, PEAR1, CLSTN3, TMEM79, TMEM86B, NAPA, CARM1, GTF2H4,
TNFSF12, TAF1C, PTPN23, SLC4A11, FRS3, CBARP, ERF, KCND1, TTYH3, RNPEPL1, DLGAP4, MAPK7, ORAI1, BICRA, MED24, SNRNP70, RAVER1, DNAJC30, INF2, TSC22D4, BAG6, PPP6R1, GPR137, CPSF1, TCF7L1,
ATP6V0C, ZNF358, CDH24, FHIP2B, SIN3B, CHKB-CPT1B, FAM167B, HOXB3, NPDC1, RP13-104F24.3, ARHGDIA, SLC26A11, GRINA, ZNF768, FBRS, SLC16A13, LTB4R2, TRIM62, RP4-583P15.15, TBC1D17, TBC1D10B, NRGN, ATAT1, ANO8, PYGO2,
INPP5E, CIZ1, EFNA4, RAB11FIP3, PRRC2A, RANBP10, SAP25, ZNF513, SCNN1D, FAM171A2, PRMT2IP, EML3, TAB1, CIC, TOLLIP, C6orf136, UBALD2, FBXO10, REXO1, MMP25, PLXNB3, RAB1B, ZDHHC1, STRN4, PRKD2,
PTOV1, RUSC1, ZNF428, PYCR2, SLC9A5, ZNF653, FAM171A1, CCDC106, ATF6B, RARA, PCNX3, ADGRG1, MLLT1, ARL8A, MED16, ZC3H3, MVB12A, TRPV4, PGAP6, MEF2B, XKR8, BBC3, DAP, SLC45A3, INTS15,
ZNF692, MSTO2P, SAXO4, CCDC85B, FAM234A, TMEM150A, CMTM1, CHST14, PRKCSH, MAP1S, DGKZ, PIP5K1C, STARD3, RP11-793H13.10, MAP7D1, RHPN1, WDR24, BORCS8-MEF2B, TAFAZZIN, SAMD14, PTMS, HSD17B14, RTL8A, SEMA4G, ANKRD13B,
ZNF598, SSBP4, GORASP1, CCDC154, POM121, ZNF775, TMEM143, PSKH1, CHMP6, DENND4B, BCORL1, ZNF579, PLXND1, ZYX, SPINDOC, PEX14, ADAMTS7, BAX, AC112497.1, HOXB4, NLGN2, ZNF219, MTA1, SPATC1L, SLC12A9,
AP5Z1, CFAP184, KCTD13, PELP1, G6PC3, RHOG, GIT1, MARK2, SOX15, SEMA3F, STRADA, ZNF142, HOXB6, DLG4, UQCRFS1P1, GAA, NKIRAS2, PPP1R12C, HOXB8, SIRT6, GAS2L1, SLC25A6, TCF3, HES7, RP11-565P22.6
